# peptidyl-pyroglutamic acid biosynthetic process using glutaminyl-peptide cyclotransferase

Organism: Homo sapiens
Source: miEAA, miRPathDB GO Biological process mature

microRNAs (1):
hsa-miR-4293
